monoatomic anion transmembrane transport
Canis lupus familiaris, Gene Ontology annotations

The process in which a monoatomic anion is transported across a membrane. Monatomic anions (also called simple anions) are negatively charged ions consisting of exactly one atom.

Identifier: GO:0098656
Synonyms: anion transmembrane transport
Parent terms: is a monoatomic anion transport; is a monoatomic ion transmembrane transport
Child terms with annotated genes: chloride transmembrane transport (92); iodide transmembrane transport (1)
Aspect: biological process
Evidence codes: IBA biological aspect of ancestor; IEA electronic annotation

Genes annotated directly (3):
- LRRC8E (leucine rich repeat containing 8 VRAC subunit E): involved in, IBA; IEA
- LRRC8D (leucine rich repeat containing 8 VRAC subunit D): involved in, IBA; IEA
- LRRC8A (leucine rich repeat containing 8 VRAC subunit A): involved in, IBA; IEA

Genes annotated directly: involved in, IEA (25):
SLC4A5, TMEM87A, VDAC3, A0A8I3PKJ5, A0A8I3NLF3, CLCN2, LRRC8B, SLC4A4, MCOLN3, SLC4A1, VDAC1, SLC17A3, SLC19A1, PANX1, P2RX5, SLC4A7, VDAC2, SLC4A2, MCOLN1, GPR89A, LOC102152873, SLC4A9, SLC4A10, A0A8I3RPF5, SLC4A3

Further genes annotated to more specific terms (88):
- A0A8I3MPJ5
- A0A8I3NY67
- A0A8I3PIM9
- A0A8I3Q383
- ANO1 (anoctamin 1)
- ANO2 (anoctamin 2)
- ANO3 (anoctamin 3)
- ANO4 (anoctamin 4)
- ANO5 (anoctamin 5)
- ANO6 (anoctamin 6)
- ANO7 (anoctamin 7)
- ANO8 (anoctamin 8)
- ANO9 (anoctamin 9)
- BEST1 (bestrophin 1)
- BEST2 (bestrophin 2)
- BEST3 (bestrophin 3)
- BEST4 (bestrophin 4)
- BSND (barttin CLCNK type accessory subunit beta)
- CELSR3 (cadherin EGF LAG seven-pass G-type receptor 3)
- CFTR (CF transmembrane conductance regulator)
- CLCA1 (chloride channel accessory 1)
- CLCA2 (chloride channel accessory 2)
- CLCA4 (chloride channel accessory 4)
- CLCC1 (chloride channel CLIC like 1)
- CLCN1 (chloride voltage-gated channel 1)
- CLCN3 (chloride voltage-gated channel 3)
- CLCN4 (chloride voltage-gated channel 4)
- CLCN5 (chloride voltage-gated channel 5)
- CLCN6 (chloride voltage-gated channel 6)
- CLCN7 (chloride voltage-gated channel 7)
- CLCNK (chloride voltage-gated channel K)
- CLIC2 (chloride intracellular channel 2)
- CLIC3 (chloride intracellular channel 3)
- CLIC4 (chloride intracellular channel 4)
- CLIC6 (chloride intracellular channel 6)
- CLNS1A (chloride nucleotide-sensitive channel 1A)
- GABRA1 (gamma-aminobutyric acid type A receptor subunit alpha1)
- GABRA2 (gamma-aminobutyric acid type A receptor subunit alpha2)
- GABRA3 (gamma-aminobutyric acid type A receptor subunit alpha3)
- GABRA4 (gamma-aminobutyric acid type A receptor subunit alpha4)
- GABRA5 (gamma-aminobutyric acid type A receptor subunit alpha5)
- GABRB1 (gamma-aminobutyric acid type A receptor subunit beta1)
- GABRB2 (gamma-aminobutyric acid type A receptor subunit beta2)
- GABRB3 (gamma-aminobutyric acid type A receptor subunit beta3)
- GABRD (gamma-aminobutyric acid type A receptor subunit delta)
- GABRE (gamma-aminobutyric acid type A receptor subunit epsilon)
- GABRG1 (gamma-aminobutyric acid type A receptor subunit gamma1)
- GABRG2 (gamma-aminobutyric acid type A receptor subunit gamma2)
- GABRG3 (gamma-aminobutyric acid type A receptor subunit gamma3)
- GABRP (gamma-aminobutyric acid type A receptor subunit pi)
- GABRQ (gamma-aminobutyric acid type A receptor subunit theta)
- GLRA1 (glycine receptor alpha 1)
- GLRA2 (glycine receptor alpha 2)
- GLRA3 (glycine receptor alpha 3)
- GLRA4 (glycine receptor alpha 4)
- GLRB (glycine receptor beta)
- LOC119870527 (chloride intracellular channel protein 1)
- SLC12A1 (solute carrier family 12 member 1)
- SLC12A2 (solute carrier family 12 member 2)
- SLC12A3 (solute carrier family 12 member 3)
- SLC12A4 (solute carrier family 12 member 4)
- SLC12A5 (solute carrier family 12 member 5)
- SLC12A6 (solute carrier family 12 member 6)
- SLC12A7 (solute carrier family 12 member 7)
- SLC12A8 (solute carrier family 12 member 8)
- SLC12A9 (solute carrier family 12 member 9)
- SLC1A1 (solute carrier family 1 member 1)
- SLC1A4 (solute carrier family 1 member 4)
- SLC25A14 (solute carrier family 25 member 14)
- SLC25A27 (solute carrier family 25 member 27)
- SLC26A1 (solute carrier family 26 member 1)
- SLC26A10 (solute carrier family 26 member 10)
- SLC26A11 (solute carrier family 26 member 11)
- SLC26A2 (solute carrier family 26 member 2)
- SLC26A4 (solute carrier family 26 member 4)
- SLC26A5 (solute carrier family 26 member 5)
- SLC26A7 (solute carrier family 26 member 7)
- SLC26A8 (solute carrier family 26 member 8)
- SLC26A9 (solute carrier family 26 member 9)
- SLC4A8 (solute carrier family 4 member 8)
- SLC5A5 (solute carrier family 5 member 5)
- SLC6A1 (solute carrier family 6 member 1)
- SLC6A2 (solute carrier family 6 member 2)
- TMC4 (transmembrane channel like 4)
- TTYH1 (tweety family member 1)
- TTYH2 (tweety family member 2)
- TTYH3 (tweety family member 3)
- UCP2 (uncoupling protein 2)
